# ML073

Organism: Homo sapiens
Source: Probes & Drugs

Targets (7):
- KDM4E (lysine demethylase 4E): biochemical pActivity 4.45
- MEN1 (menin 1): biochemical pActivity 4.95
- NPY2R (neuropeptide Y receptor Y2): biochemical pActivity 5.92; cellular pActivity 6.13
- HSD17B10 (hydroxysteroid 17-beta dehydrogenase 10): biochemical pActivity 4.5
- ALDH1A1 (aldehyde dehydrogenase 1 family member A1): biochemical pActivity 4.4
- MAPT (microtubule associated protein tau): biochemical pActivity 4.88
- KMT2A (lysine methyltransferase 2A): biochemical pActivity 4.95
